Organism: Mus musculus (genes given as human orthologs)
Source: Harmonizome dataset MGI Mouse Phenotype Associations 2023
Set type: phenotype
Association: gene-phenotype associations from phenotyping studies of knockout mice
Measurement: association by various assays depending on phenotype

Genes (8):
B2M, CCL2, CLEC6A, CTSG, ELANE, IL17A, MARCHF3, TRIM38

Gene list: increased susceptibility to infection induced morbidity/mortality
increased likelihood that an organism will display the expected moribund state caused by a pathogenic invasion or from components of or toxins produced by pathogens (Mammalian Phenotype Ontology, MP_0009787)
